Kinase: DCLK1 (doublecortin like kinase 1)
Species: Homo sapiens
Database: KEA3, PhosD.All library
Content: substrates predicted by PhosD

Predicted substrates (51):
ACVR1B, AKT1, ALK, BRAF, CAMK1, CAMK1D, CAMK4, CILK1, CSNK2A1, DAPK1, DYRK1A, DYRK1B, EGFR, GSK3B, INSR, KSR1, KSR2, LCK, MAP2K1, MAP2K2, MAP2K4, MAP3K1, MAP3K10, MAP3K3, MAPK1,
MAPK12, MAPK14, MAPK3, MAPK8, MAPKAPK2, MAPKAPK5, MKNK1, MKNK2, NEK2, NTRK3, PAK2, PLK3, PRKACA, PRKCD, PRKCE, PRKCZ, RAF1, RET, RPS6KA1, RPS6KA2, RPS6KA3, RPS6KA4, RPS6KB1, RYK, SGK1,
TNIK
